# asymmetric neuroblast division

Organism: Macaca mulatta
Source: Gene Ontology annotations
Aspect: biological process
Evidence codes: IEA electronic annotation

The process resulting in the physical partitioning and separation of a neuroblast into two daughter cells with different developmental potentials.

Genes annotated directly (3):
- ARHGEF2 (Rho/Rac guanine nucleotide exchange factor 2): involved in, IEA
- SOX5 (SRY-box transcription factor 5): involved in, IEA
- TEAD3 (TEA domain transcription factor 3): involved in, IEA

Further genes annotated to more specific terms (1):
DOCK7

Identifier: GO:0055059
Parent terms: is a asymmetric cell division; is a cell fate commitment; is a neuroblast division
Child terms with annotated genes: establishment or maintenance of neuroblast polarity (1)
